p75NTR signals via NF-kB
Rattus norvegicus, Reactome, Enrichment Map gene sets

Identifier: 10184943
Note: members projected from human orthologs

Genes (14):
Ikbkb, Irak1, Myd88, Nfkbia, Ngf, Ngfr, Prkci, Ripk2, Rps27a, Sqstm1, Traf6, Ubb, Ubbl1, Ubc
